Progressive Neurological Conditions (part 10 of 15)
Homo sapiens, PanelApp Australia gene panels (green: diagnostic grade; amber: borderline; red: low evidence)

Parent terms: is a Neurology and neurodevelopmental disorders

Genes on the panel, continued:
- OSTC: red, (biallelic; Oligosaccharyltransferase complex-congenital disorders of glycosylation)
- OTUD5: amber, (x-linked; Multiple congenital anomalies-neurodevelopmental syndrome, X-linked, MIM# 301056)
- OTUD6B: green, (biallelic; Intellectual developmental disorder with dysmorphic facies, seizures, and distal limb anomalies, OMIM #617452) PMID:28343629 PMID:32924626
- OTUD7A: green, (biallelic; Neurodevelopmental disorder with hypotonia and seizures, MIM# 620790) PMID:31997314 PMID:29395075
- OTX2: amber, (monoallelic; Microphthalmia, syndromic 5 610125) PMID:19965921 PMID:15846561
- OXA1L: green, (biallelic; OXA1L-related combined oxidative phosphorylation deficiency MONDO:0000732) PMID:30201738 PMID:40551575
- OXCT1: green, (biallelic; Succinyl CoA:3-oxoacid CoA transferase deficiency MIM#245050) PMID:8751852 PMID:10964512; (biallelic; Succinyl CoA:3-oxoacid CoA transferase deficiency MIM#245050) PMID:25778941 PMID:10964512
- OXR1: green, (biallelic; Cerebellar hypoplasia/atrophy, epilepsy, and global developmental delay, MIM#	213000) PMID:31785787 PMID:22028674
- P4HTM: green, (biallelic; Hypotonia, hypoventilation, impaired intellectual development, dysautonomia, epilepsy, and eye abnormalities; OMIM #618493) PMID:25078763 PMID:30940925 | amber, (biallelic; Hypotonia, hypoventilation, impaired intellectual development, dysautonomia, epilepsy, and eye abnormalities; OMIM #618493) PMID:25078763 PMID:30940925
- PABPC1: green, (monoallelic; Neurodevelopmental disorder, PABPC1-related (MONDO#0700092)) PMID:35511136
- PABPN1: green, (both monoallelic and biallelic; oculopharyngeal muscular dystrophy MONDO:0008116) PMID:19080757 PMID:33805441
- PACS1: green, (monoallelic; Schuurs-Hoeijmakers syndrome (MIM# 615009)) PMID:26842493 PMID:23159249
- PACS2: green, (monoallelic; Developmental and epileptic encephalopathy 66 - MIM#618067) PMID:29656858 PMID:34894068
- PACSIN3: amber, (biallelic; Congenital myopathy 27, MIM# 621343) PMID:38637313
- PAFAH1B1: green, (monoallelic; Lissencephaly 1, MIM# 607432; Subcortical laminar heterotopia, MIM# 607432) PMID:11754098 PMID:18285425; (monoallelic; Lissencephaly 1, MIM#	607432; Subcortical laminar heterotopia, MIM#	607432) PMID:31370080 PMID:30568308
- PAH: green, (biallelic; Phenylketonuria MIM#261600; Disorders of phenylalanine or tyrosine metabolism) PMID:27604308 PMID:3008810; (biallelic; Phenylketonuria, [Hyperphenylalaninemia, non-PKU mild], 261600) PMID:31636599 PMID:32141105; (biallelic; Phenylketonuria, MIM#261600); (biallelic; Phenylketonuria MIM#261600)
- PAK1: green, (monoallelic; Intellectual developmental disorder with macrocephaly, seizures, and speech delay (MIM 618158)) PMID:30290153 PMID:31504246
- PAK2: amber, (monoallelic; Knobloch 2 syndrome MIM#618458) PMID:33693784 PMID:38894571
- PAK3: amber, (x-linked; Intellectual developmental disorder, X-linked 30 (MIM#300558)) PMID:17853471 PMID:12884430
- PAM16: green, (biallelic; autosomal recessive spondylometaphyseal dysplasia, Megarbane type MONDO:0013223; Disorders of mitochondrial protein import) PMID:29884839 PMID:24786642
- PANK2: green, (biallelic; HARP syndrome MIM#607236; Neurodegeneration with brain iron accumulation 1 MIM#234200) PMID:25778941 PMID:11479594; (biallelic; pantothenate kinase-associated neurodegeneration MONDO:0009319) PMID:23447832 PMID:20301663; (biallelic; Pantothenate kinase-associated neurodegeneration (PKAN)); (biallelic; Neurodegeneration with brain iron accumulation 1 (MIM#234200)) PMID:24600523 PMID:23447832; 1 more | amber, (biallelic; Neurodegeneration with brain iron accumulation 1, MIM# 234200) PMID:23968566 PMID:29642163 | red, (biallelic; Neurodegeneration with brain iron accumulation 1 MIM#234200) PMID:27303611 PMID:18462962
- PAPSS2: red, (biallelic; Brachyolmia 4 with mild epiphyseal and metaphyseal changes MIM#612847) PMID:22791835 PMID:25594860
- PARK7: green, (biallelic; autosomal recessive early-onset Parkinson disease 7 MONDO:0011658) PMID:20301402; (biallelic; Parkinson disease 7, autosomal recessive early-onset	MIM#606324) PMID:29644727; (biallelic)
- PARP6: green, (monoallelic; Intellectual disability; Epilepsy) PMID:34067418
- PARS2: green, (biallelic; Epileptic encephalopathy, early infantile, 75, MIM# 618437) PMID:29410512 PMID:28077841; (biallelic; Epileptic encephalopathy, early infantile, 75, MIM#	618437) PMID:29410512 PMID:28077841
- PAX6: amber, (monoallelic; Aniridia (MIM#106210)) PMID:34200146 PMID:17417613 | red, (biallelic; Aniridia, 106210; Aniridia, Cerebellar Ataxia, And Mental Retardation)
- PC: green, (biallelic; Pyruvate carboxylase deficiency, MIM#266150); (biallelic; Pyruvate carboxylase deficiency, MIM#	266150)
- PCBD1: amber, (biallelic; Hyperphenylalaninemia, BH4-deficient, D, MIM# 264070) PMID:9585615
- PCCA: green, (biallelic; Propionicacidemia - MIM#606054) PMID:17966092 PMID:10101253; (biallelic; Propionicacidemia, MIM#	606054) PMID:30879957
- PCCB: green, (biallelic; Propionicacidemia - MIM#606054) PMID:7386459 PMID:9683601; (biallelic; Propionicacidemia, MIM#	606054) PMID:30879957
- PCDH12: green, (biallelic; Diencephalic-mesencephalic junction dysplasia syndrome 1, MIM# 251280) PMID:28804758 PMID:34773825; (biallelic; Diencephalic-mesencephalic junction dysplasia syndrome 1, MIM# 251280) PMID:27164683 PMID:30178464 | red, (biallelic; cerebellar ataxia, dystonia, retinopathy, and dysmorphism) PMID:30459466
- PCDH19: green, (other; Epileptic encephalopathy, early infantile, 9 300088; PCDH19-related epilepsy (early seizure onset, generalised or focused seizures)) PMID:18469813 PMID:30287595
- PCDHA9: amber, (biallelic; amyotrophic lateral sclerosis MONDO:0004976) PMID:38467605
- PCDHGC4: green, (biallelic; Neurodevelopmental disorder with poor growth and skeletal anomalies, MIM# 619880) PMID:34244665
- PCK1: green, (biallelic; Phosphoenolpyruvate carboxykinase deficiency, cytosolic MIM#261680; Disorders of gluconeogenesis) PMID:24863970 PMID:28216384
- PCK2: amber, (biallelic; Peripheral neuropathy (MONDO#0005244), PCK2-related) PMID:36845668
- PCLO: red, (biallelic; Pontocerebellar hypoplasia, type 3, MIM#608027) PMID:25832664 PMID:32122952
- PCNA: amber, (biallelic; hereditary ataxia MONDO:0100309)
- PCNT: green, (biallelic; Microcephalic osteodysplastic primordial dwarfism, type II 210720; Moyamoya disease) PMID:15368497 PMID:34978779
- PCP4: red, (monoallelic; Familial amyotrophic lateral sclerosis, MONDO:0005144, PCP4-related) PMID:39852553
- PCYT2: green, (biallelic; intellectual disability; regression) PMID:31637422; (biallelic; global developmental delay; regression) PMID:31637422 | red, (biallelic; global developmental delay; regression) PMID:31637422
- PDCD10: green, (monoallelic; Cerebral cavernous malformations-3 MIM#603285) PMID:25354366 PMID:26246098; (monoallelic; Cerebral Cavernous Malformations; Cerebral cavernous malformations 3) PMID:15543491 PMID:20301470
- PDE10A: green, (biallelic; Early onset chorea without epilepsy; infantile onset limb and orofacial dyskinesia (OMIM 616921))
- PDE12: green, (biallelic; Mitochondrial disease MONDO:0044970, PDE12-related)
- PDE1B: green, (biallelic; Complex neurodevelopmental disorder with motor features, MONDO:0100516, PDE1B-related) PMID:40492975
- PDE2A: green, (biallelic; Intellectual developmental disorder with paroxysmal dyskinesia or seizures	MIM#619150) PMID:32467598 PMID:32196122
- PDE8B (phosphodiesterase 8B): green, (monoallelic; Striatal degeneration, autosomal dominant, MIM#609161) PMID:20085714 PMID:26769607
- PDGFB: green, (monoallelic; Basal ganglia calcification, idiopathic, 5 , MIM#615483) PMID:23913003 PMID:30952898; (monoallelic; Basal ganglia calcification, idiopathic, 5 615483); (monoallelic; Basal ganglia calcification, idiopathic, 5, MIM# 615483) PMID:23913003
- PDGFRB: green, (monoallelic; aneurysm; scoliosis); (monoallelic; Basal ganglia calcification, idiopathic, 4, MIM# 615007) PMID:23255827 PMID:30979360; (monoallelic; Basal ganglia calcification, idiopathic, 4, MIM# 615007; MONDO:0014004) PMID:31004414 PMID:30979360 | red, (monoallelic; Basal ganglia calcification, idiopathic, 4, MIM# 615007) PMID:24518837
- PDHA1: green, (x-linked; Primary Pyruvate Dehydrogenase Complex Deficiency MIM 312170) PMID:36693417 PMID:33661577; (x-linked; Pyruvate dehydrogenase E1-alpha deficiency - MIM#312170) PMID:8504309; (x-linked; Pyruvate dehydrogenase E1-alpha deficiency MIM#312170) PMID:20002125
- PDHB: green, (biallelic; Pyruvate dehydrogenase E1-beta deficiency - MIM#614111)
- PDHX: green, (biallelic; Lacticacidemia due to PDX1 deficiency	MIM#245349) PMID:20002125 PMID:16566017; (biallelic; Lactic acidaemia due to PDX1 deficiency MIM#245349) PMID:20002125 PMID:34873726
- PDK3 (pyruvate dehydrogenase kinase 3): green, (x-linked; Charcot-Marie-Tooth disease, X-linked dominant, 6, MIM# 300905) PMID:23297365 PMID:28902413; (x-linked; Charcot-Marie-Tooth disease, X-linked dominant, 6 MIM#300905; HMSN) PMID:23297365 PMID:26801680
- PDP1: green, (biallelic; Pyruvate dehydrogenase phosphatase deficiency - MIM#608782) PMID:31392110 PMID:19184109
- PDSS1: green, (biallelic; Coenzyme Q10 deficiency, primary, 2 MIM#614651) PMID:17332895 PMID:22494076
- PDSS2: green, (biallelic; Coenzyme Q10 deficiency, primary, 3 MIM#614652) PMID:29032433 PMID:25349199 | amber, (unknown; Coenzyme Q10 deficiency, primary, 3, MIM#614652) PMID:17186472 PMID:29032433
- PDXK: green, (biallelic; Neuropathy, hereditary motor and sensory, type VIC, with optic atrophy MIM#618511; Disorders of pyridoxine metabolism) PMID:32522499 PMID:31187503; (biallelic; Axonal polyneuropathy; optic atrophy) PMID:32522499 PMID:31187503
- PDYN: green, (monoallelic; Spinocerebellar ataxia 23 (MIM#610245); Cerebellar ataxia, sensory-motor axonal neuropathy) PMID:21035104; (monoallelic; Spinocerebellar ataxia 23; Spinocerebellar ataxia 23, 610245)
- PEPD: green, (biallelic; Prolidase deficiency MIM#170100; disorders of peptide metabolism) PMID:27604308 PMID:2365824
- PET100: green, (biallelic; Mitochondrial complex IV deficiency, nuclear type 12, MIM# 619055) PMID:24462369 PMID:25293719
- PET117: red, (biallelic; Mitochondrial complex IV deficiency, nuclear type 19, MIM#619063; Developmental delay) PMID:28386624
- PEX1: green, (biallelic; Peroxisome biogenesis disorder 1B (NALD/IRD), 601539); (unknown); (biallelic; Peroxisome biogenesis disorder 1A (Zellweger) 214100) PMID:26387595
- PEX10: green, (biallelic; Failure to thrive, facial dimorphism, agenesis of the corpus callosum, death in first year of life, axonal motor neuropathy, progressive ataxia and sensory-moto) PMID:27230853 PMID:20695019; (biallelic; Peroxisome biogenesis disorder 6B, 614871); (biallelic; Peroxisome biogenesis disorder 6A (Zellweger),  MIM#614870) PMID:32069232; (unknown)
- PEX11B: green, (biallelic; Peroxisome biogenesis disorder 14B - MIM#614920) PMID:20301621 PMID:22581968; (biallelic; ?Peroxisome biogenesis disorder 14B, 614920)
- PEX12: green, (biallelic; Peroxisome biogenesis disorder 3A, 614859; Peroxisome biogenesis disorder 3B, 266510); (biallelic; Peroxisome biogenesis disorder 3A (Zellweger) - MIM#614859; Peroxisome biogenesis disorder 3B - MIM#266510); (unknown); (biallelic; Peroxisome biogenesis disorder 3A (Zellweger), 614859; HMSN) PMID:24627108 PMID:33123925
- PEX13: green, (biallelic; Peroxisome biogenesis disorder 11A (Zellweger)) PMID:19449432 PMID:37962062; (unknown); (biallelic; Peroxisome biogenesis disorder 11B, 614885; Peroxisome biogenesis disorder 11A (Zellweger), 614883)
- PEX14: green, (both monoallelic and biallelic; peroxisome biogenesis disorder due to PEX14 defect MONDO:0100268) PMID:37493040; (biallelic; Peroxisome biogenesis disorder 13A (Zellweger), 614887)
- PEX16: green, (biallelic; Zellweger syndrome (614876); Peroxisome biogenesis disorder 8B (#614877)  infantile progressive ataxia and spastic paresis); (unknown); (biallelic; Peroxisome biogenesis disorder 8A (Zellweger), 614876; Peroxisome biogenesis disorder 8B, 614877)
- PEX19 (peroxisomal biogenesis factor 19): green, (biallelic; Peroxisome biogenesis disorder 12A (Zellweger) - MIM#614886) PMID:10051604 PMID:20683989; (biallelic; Peroxisome biogenesis disorder 12A (Zellweger), 614886)
- PEX2: green, (biallelic; Peroxisome biogenesis disorder 5A (Zellweger), MIM#614866) PMID:14630978 PMID:23430938; (biallelic; Peroxisome biogenesis disorder 5B, 614867; Peroxisome biogenesis disorder 5A (Zellweger) 614866); (unknown)
- PEX26: green, (biallelic; Peroxisome biogenesis disorder 7A (Zellweger), MIM#614872) PMID:34430430 PMID:28823628; (biallelic; Peroxisome biogenesis disorder 7A (Zellweger), 614872; Peroxisome biogenesis disorder 7B, 614873); (unknown)
- PEX3: green, (unknown); (biallelic; Peroxisome biogenesis disorder 10A (Zellweger), MIM# 614882; Peroxisome biogenesis disorder 10B , MIM# 617370) PMID:10942428 PMID:10958759; (biallelic; Peroxisome biogenesis disorder 10A (Zellweger), 614882; ?Peroxisome biogenesis disorder 10B, 617370)
- PEX5: green, (biallelic; Peroxisome biogenesis disorder 2A (Zellweger), MIM# 214110; Peroxisome biogenesis disorder 2B, MIM# 202370) PMID:7719337 PMID:26220973; (biallelic; Peroxisome biogenesis disorder 2A (Zellweger), 214110; Peroxisome biogenesis disorder 2B, 202370)
- PEX6: green, (biallelic; Peroxisome biogenesis disorder 4A (Zellweger), MIM#	614862) PMID:29220678; (unknown); (both monoallelic and biallelic; Peroxisome biogenesis disorder 4A (Zellweger), 614862; Peroxisome biogenesis disorder 4B, 614863)
- PEX7: green, (biallelic; Peroxisome biogenesis disorder 9B, 614879); (biallelic; Peroxisome biogenesis disorder 9B, MIM# 614879; Rhizomelic chondrodysplasia punctata, type 1, MIM# 215100) PMID:11781871 PMID:12522768; (biallelic; Peroxisome biogenesis disorder 9B, MIM# 614879) PMID:11781871 PMID:12522768; (biallelic; Refsum disease; Peroxisome biogenesis disorder 9B, MIM#614879) | red, (biallelic; Refsum disease; Phytanic acid storage disease) PMID:20301447 PMID:12325024
- PFAS (phosphoribosylformylglycinamidine synthase): amber, (biallelic; Inborn error of metabolism, MONDO:0019052, PFAS-related) PMID:40421664
- PFKM: green, (biallelic; Glycogen storage disease VII (MIM#232800)) PMID:24427140 PMID:27066546; (biallelic; Glycogen storage disease VII, MIM# 232800) PMID:2140573 PMID:8444874 | amber, (biallelic; Glycogen storage disease VII (MIM#232800)) PMID:24427140 PMID:27066546
- PFN1: green, (unknown)
- PGAM2: green, (biallelic; Glycogen storage disease X, MIM# 261670) PMID:8447317 PMID:34237446; (biallelic; Glycogen storage disease X, MIM# 261670) PMID:8447317
- PGAP1: red, (biallelic; Mental retardation, autosomal recessive 42) PMID:24482476
- PGAP2: green, (biallelic; Hyperphosphatasia with mental retardation syndrome 3, MIM# 614207, MONDO:0013628) PMID:23561846 PMID:23561847 | amber, (biallelic; Hyperphosphatasia with mental retardation syndrome 3, MIM# 614207, MONDO:0013628) PMID:23561846 PMID:23561847
- PGAP3: green, (biallelic; Hyperphosphatasia with mental retardation syndrome 4, MIM# 615716, MONDO:0014318) PMID:24439110 PMID:29620724
- PGBD5: green, (biallelic; Neurodevelopmental disorder with seizures, hypotonia, and variable spasticity, MIM#	621482) PMID:41533792
- PGK1: green, (x-linked; Phosphoglycerate kinase 1 deficiency 300653; MONDO:0010392) PMID:6933565 PMID:1547346; (x-linked; Phosphoglycerate kinase 1 deficiency, MIM# 300653; Haemolytic anaemia); (x-linked; Phosphoglycerate kinase 1 deficiency, MIM# 300653; MONDO:0010392) PMID:6933565 PMID:1547346
- PGM1: green, (biallelic; Congenital disorder of glycosylation, type It 614921) PMID:24499211; (biallelic; Congenital disorder of glycosylation, type It 614921; Glycogen storage disorder XIV) PMID:19625727 PMID:24499211; (biallelic; Congenital disorder of glycosylation, type It, MIM# 614921) PMID:31563034 PMID:26303607
- PGM2L1: green, (biallelic; Neurodevelopmental disorder, MONDO:0700092, PGM2L1-related) PMID:33979636
- PGM3: green, (biallelic; Immunodeficiency 23, MIM# 615816; PGM3-CDG, MONDO:0014353) PMID:30578875 PMID:31231132 | amber, (both monoallelic and biallelic; Idiopathic focal epilepsy; Immunodeficiency 23, MIM#	615816) PMID:33193641 PMID:24589341
- PHACTR1: green, (monoallelic; Epileptic encephalopathy, early infantile, 70, MIM#	618298) PMID:23033978 PMID:30256902
- PHF6: green, (x-linked; Borjeson-Forssman-Lehmann syndrome	MIM#301900) PMID:32399860
- PHGDH: green, (biallelic; Neu-Laxova syndrome 1 256520; Phosphoglycerate dehydrogenase deficiency 601815) PMID:24836451 PMID:25152457; (biallelic; Neu-Laxova syndrome 1, MIM# 256520; Phosphoglycerate dehydrogenase deficiency, MIM# 601815) PMID:24836451 PMID:25152457 | red, (biallelic; Neu-Laxova syndrome 1 256520; Phosphoglycerate dehydrogenase deficiency 601815)
- PHKA1: green, (x-linked; Muscle glycogenosis, MIM# 300559) PMID:7874115 PMID:12825073
- PHKA2: green, (unknown)
- PHKB: green, (biallelic; Phosphorylase kinase deficiency of liver and muscle, autosomal recessive 261750; Glycogen storage disease IXb, MONDO:0009868) PMID:9215682 PMID:25266922 | red, (biallelic; Phosphorylase kinase deficiency of liver and muscle, autosomal recessive 261750) PMID:9215682 PMID:30397902
- PHKG2: green, (biallelic; Glycogen storage disease IXc, MIM# 613027) PMID:8896567 PMID:9384616
- PHYH: green, (biallelic; Refsum Disease MIM#266500) PMID:2433405 PMID:20301527; (biallelic; Refsum disease, MIM#	266500); (biallelic; Refsum disease, MIM# 266500) PMID:9326939 PMID:9326940
- PI4K2A: green, (biallelic; Neurodevelopmental disorder with hyperkinetic movements, seizures and structural brain abnormalities, MIM# 620732) PMID:30564627 PMID:35880319
- PI4KA: green, (biallelic; Neurodevelopmental syndrome with hypomyelinating leukodystrophy); (biallelic; Neurodevelopmental syndrome with hypomyelinating leukodystrophy; Spastic paraplegia 84, autosomal recessive, MIM# 619621)
- PIDD1: green, (biallelic; Intellectual developmental disorder, autosomal recessive 75, with neuropsychiatric features and variant lissencephaly, MIM# 619827) PMID:28397838 PMID:29302074
- PIGA: green, (x-linked; Multiple congenital anomalies-hypotonia-seizures syndrome 2, MIM# 300868, MONDO:0010466; Neurodevelopmental disorder with epilepsy and haemochromatosis, MIM# 30) PMID:22305531 PMID:24357517; (x-linked; Neurodevelopmental disorder with epilepsy and hemochromatosis, MIM# 301072) PMID:34875027; (x-linked; Multiple congenital anomalies-hypotonia-seizures syndrome 2, MIM# 300868, MONDO:0010466) PMID:22305531 PMID:24357517
- PIGB: green, (biallelic; Developmental and epileptic encephalopathy 80	618580) PMID:31256876; (biallelic; Developmental and epileptic encephalopathy 80, MIM# 618580) PMID:31256876
- PIGC: green, (biallelic; Glycosylphosphatidylinositol biosynthesis defect 16, MIM# 617816) PMID:27694521 PMID:32707268
- PIGF: red, (biallelic; Onychodystrophy, osteodystrophy, impaired intellectual development, and seizures syndrome, MIM#619356) PMID:33386993; (biallelic; Onychodystrophy, osteodystrophy, impaired intellectual development, and seizures syndrome, MIM# 619356) PMID:33386993
- PIGG: green, (biallelic; Neurodevelopmental disorder with or without hypotonia, seizures, and cerebellar atrophy	MIM#616917) PMID:26996948
- PIGH (phosphatidylinositol glycan anchor biosynthesis class H): green, (biallelic; Glycosylphosphatidylinositol biosynthesis defect 17, MIM# 618010) PMID:33156547 PMID:29573052; (biallelic; Glycosylphosphatidylinositol biosynthesis defect 17, MIM# 618010) PMID:29573052 PMID:29603516
- PIGK: green, (biallelic; Neurodevelopmental disorder with hypotonia and cerebellar atrophy, with or without seizures, MIM#	618879) PMID:32220290; (biallelic; Neurodevelopmental disorder with hypotonia and cerebellar atrophy, with or without seizures, MIM# 618879) PMID:32220290
- PIGL: green, (biallelic; CHIME syndrome, MIM# 280000, MONDO:0010221) PMID:22444671 PMID:31535386
- PIGM: green, (biallelic; Glycosylphosphatidylinositol deficiency, MIM# 610293; portal vein thrombosis) PMID:31445883 PMID:16767100; (biallelic; Glycosylphosphatidylinositol deficiency, MIM#	610293; portal vein thrombosis) PMID:31445883 PMID:16767100
- PIGN: green, (biallelic; Multiple congenital anomalies-hypotonia-seizures syndrome 1, MIM# 614080, MONDO:0013563) PMID:21493957 PMID:24253414
- PIGO: green, (biallelic; Hyperphosphatasia with mental retardation syndrome 2, MIM# 614749, MONDO:0013882) PMID:22683086 PMID:31698102
- PIGP: green, (biallelic; Developmental and epileptic encephalopathy 55, MIM#	617599) PMID:31139695 PMID:32042915; (biallelic; Developmental and epileptic encephalopathy 55, MIM# 617599) PMID:28334793 PMID:31139695
- PIGQ: green, (biallelic; Epileptic encephalopathy, early infantile, 77, MIM#	618548) PMID:25558065 PMID:24463883
- PIGS: green, (biallelic; Glycosylphosphatidylinositol biosynthesis defect 18	618143) PMID:30269814; (biallelic; Glycosylphosphatidylinositol biosynthesis defect 18	618143); (biallelic; Developmental and epileptic encephalopathy 95, OMIM # 618143) PMID:30269814 PMID:33410539
- PIGT: green, (biallelic; Multiple congenital anomalies-hypotonia-seizures syndrome 3, MIM#	615398, MONDO:0014165) PMID:30976099 PMID:25943031; (biallelic; Multiple congenital anomalies-hypotonia-seizures syndrome 3, MIM# 615398, MONDO:0014165) PMID:30976099 PMID:25943031
- PIGU (phosphatidylinositol glycan anchor biosynthesis class U): amber, (biallelic; Glycosylphosphatidylinositol biosynthesis defect 21, OMIM #618590) PMID:31353022; (biallelic; Glycosylphosphatidylinositol biosynthesis defect 21; OMIM #618590) PMID:31353022
- PIGV: green, (biallelic; Hyperphosphatasia with mental retardation syndrome 1, MIM# 239300, MONDO:0009398) PMID:20802478 PMID:22315194
- PIGW (phosphatidylinositol glycan anchor biosynthesis class W): green, (biallelic; Glycosylphosphatidylinositol biosynthesis defect 11, MIM# 616025) PMID:24367057 PMID:27626616; (biallelic; Glycosylphosphatidylinositol biosynthesis defect 11, MIM#	616025) PMID:24367057 PMID:27626616
- PIK3C2B: amber, (monoallelic; familial partial epilepsy - MONDO#0017704)
- PIK3CA: green, (monoallelic; Cerebral cavernous malformations 4, MIM#619538) PMID:34496175; (monoallelic; Megalencephaly-capillary malformation-polymicrogyria syndrome, somatic, MIM#602501)
- PIK3R2: green, (monoallelic; Megalencephaly-polymicrogyria-polydactyly-hydrocephalus syndrome 1, MIM# 603387) PMID:22729224 PMID:23745724
- PIK3R5 (phosphoinositide-3-kinase regulatory subunit 5): red, (biallelic; Ataxia-oculomotor apraxia 3, OMIM #615217)
- PINK1: green, (biallelic; Parkinson disease 6, early onset; Dystonia); (biallelic; Parkinson disease 6, early onset, MIM# 605909) PMID:27604308 PMID:15087508; (biallelic; Parkinson disease 6, early onset MIM#605909) PMID:28980524; (biallelic)
- PIP5K1C: green, (monoallelic; Neurodevelopmental disorder with intellectual, visual, and language impairment MIM#621635) PMID:37451268
- PISD: green, (biallelic; Liberfarb syndrome, MIM# 618889; Intellectual disability) PMID:38801004 PMID:31263216
- PITRM1 (pitrilysin metallopeptidase 1): green, (biallelic; Spinocerebellar ataxia-30 (SCAR30), MIM#619405; intellectual disability) PMID:26697887 PMID:29764912
- PKD1: green, (both monoallelic and biallelic; Polycystic kidney disease, adult type I  173900)
- PKD2: amber, (monoallelic; Polycystic kidney disease 2  613095)
- PLA2G6: green, (biallelic; Parkinson disease 14, autosomal recessive 612953; PLA2G6-associated neurodegeneration); (biallelic; Infantile neuroaxonal dystrophy 1 (MIM#256600); Neurodegeneration with brain iron accumulation 2B (MIM#610217)) PMID:29859652; (biallelic; PLA2G6-associated neurodegeneration (PLAN)); (biallelic; Infantile neuroaxonal dystrophy 1 MIM#256600; Neurodegeneration with brain iron accumulation 2B	MIM#610217) PMID:25348461 PMID:26001724; 4 more
- PLAA: green, (biallelic; Neurodevelopmental disorder with progressive microcephaly, spasticity, and brain anomalies, MIM# 617527) PMID:28007986 PMID:28413018
- PLAAT3: green, (biallelic; Lipodystrophy, familial partial, type 9, MIM# 620683)
- PLCB1: green, (biallelic; Epileptic encephalopathy, early infantile, 12 (MIM#613722)) PMID:24684524 PMID:20833646
- PLD3: amber, (biallelic; Leukodystrophy); (monoallelic; ?Spinocerebellar ataxia 46) PMID:29053796 PMID:30312375
- PLEC: green, (biallelic; Muscular dystrophy with epidermolysis bullosa simplex, 226670) PMID:22144912
- PLEKHG2 (pleckstrin homology and RhoGEF domain containing G2): amber, (biallelic; Leukodystrophy and acquired microcephaly with or without dystonia 616763) PMID:26573021
- PLEKHG5: green, (biallelic; hereditary peripheral neuropathy MONDO:0020127, PLEKHG5-related) PMID:17564964 PMID:23777631 | red, (biallelic; Spinal muscular atrophy, distal, autosomal recessive, 4, MIM# 611067) PMID:17564964
- PLEKHN1: red, (biallelic; Hereditary sensory and autonomic neuropathy, MONDO:0015364, PLEKHN1-related) PMID:33884296
- PLK1: green, (biallelic; Neurodevelopmental disorder, PLK1-related, MONDO:0700092) PMID:33875846
- PLP1: green, (x-linked; Spastic paraplegia 2, X-linked, MIM#	312920) PMID:15627202 PMID:8012387; (x-linked; Pelizaeus-Merzbacher Disease, MIM#312080) PMID:7512350 PMID:11071483; (x-linked; Pelizaeus-Merzbacher disease, MIM#	312080) | amber, (x-linked; Pelizaeus-Merzbacher disease (MIM#312080)) PMID:20301361 PMID:11872612 | red, (x-linked; Pelizaeus-Merzbacher disease MIM#312080) PMID:30046645 PMID:19396823
- PLPBP: green, (biallelic; Epilepsy, early-onset, vitamin B6-dependent, MIM# 617290) PMID:27912044 PMID:31741821
- PLXNA1: green, (both monoallelic and biallelic; Dworschak-Punetha neurodevelopmental syndrome, MIM# 619955) PMID:34054129 | red, (both monoallelic and biallelic; Dworschak-Punetha neurodevelopmental syndrome, MIM# 619955) PMID:34054129
- PLXNC1: red, (monoallelic; Malformations of cortical development)
- PMM2: green, (biallelic; Congenital disorder of glycosylation, type Ia 212065) PMID:21541725; (biallelic; Congenital disorder of glycosylation, type Ia (MIM#212065); Hyperinsulinaemic Hypoglycaemia and Polycystic Kidney Disease (HIPKD), MONDO:0020642, PMM2-related) PMID:28108845 PMID:28373276; (biallelic; Neonatal-onset, leukodystrophy, abnormal serum glycoproteins, mental retardation, hypotonia, ataxia, retinitis pigmentosa, seizures, slowly progressive neuropat) PMID:20301507 PMID:20301289
- PMP2: green, (monoallelic; HMSN; Charcot-Marie-Tooth disease, demyelinating, type 1G, 618279) PMID:26257172 PMID:26828946
- PMP22: green, (both monoallelic and biallelic; Charcot-Marie-Tooth disease, type 1A, MIM# 118220; Charcot-Marie-Tooth disease, type 1E, MIM# 118300) PMID:32412171 PMID:31777123
- PMPCA: green, (biallelic; Spinocerebellar ataxia, autosomal recessive 2, MIM# 213200) PMID:25808372 PMID:26657514
- PMPCB: green, (biallelic; Multiple mitochondrial dysfunctions syndrome 6, MIM# 617954) PMID:29576218; (biallelic; Multiple mitochondrial dysfunctions syndrome 6, MIM#	617954) PMID:29576218; (biallelic; Multiple mitochondrial dysfunctions syndrome 6, 617954) PMID:29576218
- PNKD: green, (monoallelic; Paroxysmal nonkinesigenic dyskinesia 1, MIM# 118800) PMID:15496428; (monoallelic; Paroxysmal nonkinesigenic dyskinesia 1, MIM# 118800; MONDO:0007326) PMID:15262732 PMID:15496428; (monoallelic; Paroxysmal nonkinesigenic dyskinesia 1, 118800)
- PNKP: green, (biallelic; Ataxia-oculomotor apraxia 4, MIM#	616267) PMID:28552035 PMID:25728773; (biallelic; Microcephaly, seizures and developmental delay, 613402; Ataxia-oculomotor apraxia 4, 616267) PMID:31436889 PMID:31707899; (biallelic; Microcephaly, seizures, and developmental delay, MIM#	613402) PMID:31436889 PMID:31707899; (biallelic; Charcot-Marie-Tooth disease, axonal, type 2B2 (MIM#605589); Ataxia-oculomotor apraxia 4 (MIM#616267)) PMID:30039206 PMID:27066567
- PNP: green, (biallelic; Immunodeficiency due to purine nucleoside phosphorylase deficiency, MIM#	613179) PMID:3029074 PMID:1384322
- PNPLA2: green, (biallelic; Neutral lipid storage disease with myopathy	MIM#610717) PMID:18952067 PMID:25287355; (biallelic; Neutral lipid storage disease with myopathy	610717) PMID:21544567
- PNPLA4: red, (x-linked; Mitochondrial disease (MONDO:0044970), PNPLA4-related) PMID:26741492
- PNPLA6: green, (biallelic; Boucher-Neuhauser syndrome MIM#215470; Laurence-Moon syndrome MIM#245800); (biallelic; Laurence-Moon Syndrome (LMS) MIM#245800; Spastic Paraplegia Type 39 MIM#612020) PMID:25299038 PMID:18313024 | amber, (biallelic; PNPLA6-related spastic paraplegia with or without ataxia MONDO:0100149) PMID:32623594 PMID:36825042; (biallelic; Spastic paraplegia 39, autosomal recessive, MIM#	612020) PMID:18313024
- PNPLA8: green, (biallelic; Complex neurodevelopmental disorder, MONDO:0100038, PNPLA8-related); (biallelic; Complex neurodevelopmental disorder, MONDO:0100038, PNPLA8-related; Mitochondrial myopathy with lactic acidosis (MIM#251950), AR) PMID:29681094 PMID:25512002
- PNPO (pyridoxamine 5'-phosphate oxidase): green, (biallelic; Pyridoxamine 5'-phosphate oxidase deficiency, MIM# 610090) PMID:34769443 PMID:33981986; (biallelic; Pyridoxamine 5'-phosphate oxidase deficiency, MIM# 610090)
